Organism: Rattus norvegicus
Source: PathWhiz, Enrichment Map gene sets
Note: members projected from human orthologs

Genes (62):
- Farsa (phenylalanyl-tRNA synthetase subunit alpha)
- Farsb (phenylalanyl-tRNA synthetase subunit beta)
- Fau (FAU ubiquitin like and ribosomal protein S30 fusion)
- LOC100360522 (ribosomal protein P1-like)
- Rack1 (receptor for activated C kinase 1)
- Rpl10 (ribosomal protein L10)
- Rpl11 (ribosomal protein L11)
- Rpl13 (ribosomal protein L13)
- Rpl13a (ribosomal protein L13A)
- Rpl14 (ribosomal protein L14)
- Rpl15 (ribosomal protein L15)
- Rpl17 (ribosomal protein L17)
- Rpl18 (ribosomal protein L18)
- Rpl18a (ribosomal protein L18A)
- Rpl19 (ribosomal protein L19)
- Rpl22 (ribosomal protein L22)
- Rpl23 (ribosomal protein L23)
- Rpl23a (ribosomal protein L23A)
- Rpl24 (ribosomal protein L24)
- Rpl26 (ribosomal protein L26)
- Rpl27 (ribosomal protein L27)
- Rpl27a (ribosomal protein L27A)
- Rpl28 (ribosomal protein L28)
- Rpl3 (ribosomal protein L3)
- Rpl30 (ribosomal protein L30)
- Rpl31 (ribosomal protein L31)
- Rpl32 (ribosomal protein L32)
- Rpl34 (ribosomal protein L34)
- Rpl35 (ribosomal protein L35)
- Rpl35a (ribosomal protein L35A)
- Rpl37 (ribosomal protein L37)
- Rpl39 (ribosomal protein L39)
- Rpl4 (ribosomal protein L4)
- Rpl7 (ribosomal protein L7)
- Rpl8l1 (ribosomal protein L8 like 1)
- Rplp0 (ribosomal protein lateral stalk subunit P0)
- Rplp2 (ribosomal protein lateral stalk subunit P2)
- Rps10 (ribosomal protein S10)
- Rps11 (ribosomal protein S11)
- Rps12 (ribosomal protein S12)
- Rps14 (ribosomal protein S14)
- Rps15a (ribosomal protein S15a)
- Rps16l1 (ribosomal protein S16 like 1)
- Rps17l2 (ribosomal protein S17 like 2)
- Rps18l1 (ribosomal protein S18-like 1)
- Rps19 (ribosomal protein S19)
- Rps2 (ribosomal protein S2)
- Rps20l2 (ribosomal protein S20 like 2)
- Rps21 (ribosomal protein S21)
- Rps23 (ribosomal protein S23)
- Rps25 (ribosomal protein s25)
- Rps26 (ribosomal protein S26)
- Rps27 (ribosomal protein S27)
- Rps29 (ribosomal protein S29)
- Rps3 (ribosomal protein S3)
- Rps3a (ribosomal protein S3a)
- Rps5 (ribosomal protein S5)
- Rps6 (ribosomal protein S6)
- Rps7 (ribosomal protein S7)
- Rps8 (ribosomal protein S8)
- Rpsa (ribosomal protein SA)
- Uba52 (ubiquitin A-52 residue ribosomal protein fusion product 1)

Pathway: Protein Synthesis: Phenylalanine
Identifier: PW112934
